Gene set: G43417UB
Species: Homo sapiens
Database: Enrichr library GlyGen Glycosylated Proteins 2022
Set type: proteins carrying a glycan
Resource: https://www.glygen.org/

Genes (596):
ROBO1, CPD, SFRP1, FAM174A, SEMA4D, ITIH4, ADAMTS2, PCDH12, TNFRSF21, LRRC8C, COL1A2, VWF, ADGRA2, PGAP6, FCGRT, ADGRL1, RGMA, NBL1, CRISP3, MYRF, GREM1, COL21A1, FCGBP, ROR2, IGF1R,
RECK, B4GALT1, CDHR5, MEGF9, KL, APCS, ADGRL3, TXNDC11, B3GNT9, TNFRSF10C, SERPINA3, COL1A1, NCAN, APP, ISLR, GPR37L1, FZD7, MSMP, CD33, ADAMTS1, COL6A2, ASPH, LRRN4, ORAI3, HABP2,
GALNT2, LRRC8A, CD248, CSPG5, CELSR1, IGSF10, VWA1, ENPEP, ADAMTSL5, PEAR1, IGF2R, PTX3, F10, COL5A2, GFRA2, JCHAIN, HAVCR2, WNT9B, MIA3, CANX, COL12A1, PLGLB2, TGOLN2, TNFRSF1B, C3,
MGAT2, FSTL1, RFNG, HGFAC, NPPA, VCAN, FZD1, CCDC80, VGF, IGFALS, FCER2, HAVCR1, ADAMTSL1, ADAMTS4, APLP2, LUM, GYPB, TMEM161A, CTSD, COL4A1, LTBP2, APOA2, INHBB, CRISPLD2, LMAN1,
ALB, VWCE, DPEP1, ECM1, COL3A1, TAF1, ROBO4, SERINC3, AOC1, SDF4, CAMP, SPINT2, COL26A1, PLAC9, YIPF3, NOTCH2, F8, TMUB1, SPARC, ERBB2, GPNMB, JTB, MXRA5, MMRN2, C3AR1,
FGFR2, ADAMTS7, A4GALT, MMP3, CD74, ATF6B, CRTAM, PRRT4, CNDP1, PCSK1, LRRC70, HSPG2, IL18BP, CRTAC1, IGLL1, F5, CHGA, PRG2, EIF3G, MGAM, SIL1, MINPP1, ARMH4, FRAS1, SLC29A1,
ANGPTL2, FLRT2, MFSD12, PLVAP, LILRB3, ST6GAL2, NLGN2, SUSD5, EMCN, SEZ6L, MEGF6, PAPLN, LAMA2, LAMC1, ADAMTS5, HPX, TXNDC5, ZC3H6, LTBP1, CALU, LDLR, QSOX1, SMOC1, ADAM10, GLCE,
PODXL, LY9, ERGIC1, LAMA3, GINM1, PTHLH, ERGIC2, BGN, SPP1, FBLN7, P4HTM, CD44, CD163, FNDC1, BMPR2, CDH16, CBS, FCAMR, POFUT3, CRB2, LPA, APOC3, AMBP, PCDHGA12, SLC1A1,
BACE2, MAN2A2, SERPINC1, FN1, TRABD2B, COL22A1, CCN4, BCAN, A2M, GNPTG, FGA, PRRT3, PTPRJ, MAN1C1, OLFML2B, LRRC17, CD5L, ADAMTS12, ALDH16A1, FMOD, FCMR, MCFD2, PDGFD, CX3CL1, FGL2,
ANGPTL4, F9, CUTA, COL28A1, CD14, SHISA5, ST6GALNAC2, GPC4, TNFSF12, COL6A1, ADGRF5, AHSG, LYVE1, LTBP4, PLXDC2, RALGPS2, EFEMP1, ASPN, COLEC10, SERPINE2, CSGALNACT1, XYLT1, LTBP3, SSC4D, MMP25,
GOLIM4, PRAP1, NECTIN3, TNFRSF13C, COL18A1, LOXL1, APOL1, TFPI, PTPRC, TRHDE, ABCC9, CFHR5, VIT, ADAMTSL3, SCG3, ART3, TNFRSF10A, GALNT18, CBLN1, MRC1, EMC10, CPAMD8, NOG, NUCB1, XYLT2,
SNED1, UNC5B, DCD, PTPRG, TPST2, SLC5A11, SLC2A2, MAN2B2, TRDN, NEO1, SMO, EVI2B, FZD5, INSR, PRSS8, SPON1, DAG1, CD93, CD300LF, TREML1, KCP, CELSR2, ITIH2, PGLYRP2, MYO1E,
LGALS3BP, KRTDAP, CHSY3, ECM2, C7, IGFBP5, MXRA8, LRRC4B, CRIM1, SERPINE1, TNFRSF6B, TNC, FBLN2, PRKCSH, TMEM17, MANEAL, MST1, SERPING1, DLK1, NID1, B4GALT4, SEMA4B, FZD6, EXTL3, GHR,
METTL24, SPON2, FZD2, HRG, TNN, LIMK2, CPXM2, QSOX2, ECSCR, GALNT14, EGF, PDPN, AEBP1, ERGIC3, PTGDS, P3H1, MFAP5, SEZ6L2, CD99, COL15A1, KNG1, FAS, ENG, STC2, GASK1B,
LOX, TPBG, KIF20B, VTN, INHBA, ADIRF, EMILIN2, ITGA2B, SELENOP, NECTIN1, AMH, CFB, SHBG, FGFR4, SDC2, GFRA3, INHBE, GPC1, CD24, LAIR1, SERPINA6, PILRA, LRP2, NUCB2, SLC13A3,
CD99L2, GYPA, PLXNB1, WNT10A, CXCL16, SPARCL1, GYPC, EMILIN1, SLC38A10, SOD3, MGAT1, NRP1, HP, SLC5A2, OGN, ENTPD4, KIAA1549L, PLXDC1, APOB, COL11A1, VASN, SERPINA1, CHIT1, GSN, CREB3L3,
PCSK1N, HYOU1, COL5A1, SPOCK1, SVEP1, SLC5A1, LILRB5, TFRC, HRC, TNXB, HLA-B, TMEM176A, IGFBP6, COL14A1, AOC3, C4BPB, ADAMTS9, PDIA5, ADAMTSL2, LILRB2, LAMA5, ANPEP, APLP1, FAM20C, MPIG6B,
SLCO4C1, PCSK6, P4HA2, IL6R, KDR, ELN, CLEC18A, TMEM132E, TMEM123, GOLM2, C9, GALNT10, SERPINF1, CPXM1, SPINT1, FXYD5, SDC1, ADGRE5, LAMB2, COL5A3, SPN, GAL3ST1, SERPIND1, BSG, HBEGF,
CLEC14A, CILP, CSF1, JAML, THSD4, GP1BA, MAN1B1, MMP19, HEG1, SLC52A2, SEMA3F, VLDLR, SLC52A3, CA9, FAM20A, APOE, PRG4, GALNT11, VCAM1, SSC5D, PI16, APOF, KIAA0319L, GGCX, COL4A2,
THBS4, SLC5A8, RELN, IGFBP2, LRRC8D, EMILIN3, GOLM1, CD27, CD300E, ITIH1, ACAN, LYSMD3, MUC1, MMRN1, SLC9D1, PRELP, TMED10, PLG, FGB, MATN2, GNPTAB, PXDN, CETP, FBN1, GASK1A,
GLG1, LRP1, ANGPTL6, NRXN2, SERPINA5, PCOLCE2, TRIL, FETUB, PIK3IP1, NPNT, PCOLCE, MERTK, BPNT2, IGFBP7, SLC9A2, TENM4, SORL1, AGT, SERPINA7, COL6A3, CP, SPOCK2, PROS1, AGRN, MEGF8,
FDCSP, ERP44, MFAP2, FGFBP2, SDC4, F2, GGT5, CLSTN1, CD8A, PROC, ENTPD6, DKK3, SLC39A6, C4A, PRND, DPEP2, CSPG4, CLEC11A, CGREF1, PAM, C4BPA, CHRDL2, PTPRN, ADAMTSL4, TINAG,
LSR, FBLN5, COL8A1, TMEM165, CLU, PXYLP1, MGAT5, LAMA4, ULBP3, F13B, F12, VEGFB, ADIPOQ, ADAMTS13, EPN1, NID2, PODXL2, MGAT3, SERPINF2, LRP4, SORCS2, FRRS1, PRCP, SCGB3A1, C1RL,
IGF2, LILRB4, GPR108, SLC5A9, CHST15, APOC2, TGFBR3, RTN4R, MMP2, BOC, ACE2, IGFBP3, SUSD2, CUBN, SLITRK4, NRCAM, SHISA9, ADGRL2, LAMP3, BAG6, CCL14
